Regulator (lncRNA or gene): EPEL
Species: Homo sapiens
Database: LncTarD

Positively regulated targets (2):
- CCNB1 (cyclin B1): Lung cancer, cell proliferation(+);prognosis(+); PMID 29448242
- RUNX2 (RUNX family transcription factor 2): Gastric cancer, cell migration(+);cell proliferation(+);cell invasion(+); PMID 31584135
